Organism: Saccharomyces cerevisiae S288C
Source: Saccharomyces Genome Database phenotype annotations

Genes whose perturbation gives this phenotype (17):
- CSM4 (Csm4p): null, classical genetics PMID:18818741
- DMC1 (recombinase DMC1): null, homozygous diploid, non-allelic or ectopic recombination is enhanced relative to wt PMID:23646187
- FOB1 (replication fork barrier binding protein FOB1): null, homozygous diploid, increased meiotic rDNA recombination PMID:18584028
- MPH1 (3'-5' DNA helicase): overexpression, homozygous diploid, increased meiotic recombination in a strain induced to form heritable biological traits in the [MPH1 PMID:42263676
- NDJ1 (Ndj1p): null, classical genetics PMID:18818741
- PCH2 (Pch2p): null, homozygous diploid, increase levels of crossovers on large chromosomes PMID:19629178
- POL1 (DNA-directed DNA polymerase alpha catalytic subunit POL1): repressible, homozygous diploid, increased meiotic rDNA recombination PMID:18584028
- POL4 (DNA-directed DNA polymerase IV): null, classical genetics PMID:8065914
- RAD24 (Rad24p): null, homozygous diploid, non-allelic or ectopic recombination is enhanced relative to wt PMID:23646187
- RAD51 (recombinase RAD51): null, homozygous diploid, non-allelic or ectopic recombination is enhanced relative to wt PMID:23646187
- RDH54 (DNA-dependent ATPase RDH54): null, homozygous diploid, non-allelic or ectopic recombination is enhanced relative to wt PMID:23646187
- RPD3 (histone deacetylase RPD3): null, homozygous diploid, elevated recombination rates at hotspots PMID:18515193
- SET2 (histone methyltransferase SET2): null, homozygous diploid, elevated recombination rates at hotspots PMID:18515193
- SIR2 (NAD-dependent histone deacetylase SIR2): null, homozygous diploid, increased recombination at the rDNA locus PMID:25103240
- SMC2 (condensin subunit SMC2): conditional, homozygous diploid, semi-permissive temperature (30°C), increased recombination at the rDNA locus PMID:25103240
- YCG1 (condensin subunit YCG1): conditional, homozygous diploid, semi-permissive temperature (30°C), increased recombination at the rDNA locus PMID:25103240
- YCS4 (condensin subunit YCS4): conditional, homozygous diploid, semi-permissive temperature (30°C), increased recombination at the rDNA locus PMID:25103240

Phenotype: meiotic recombination: increased
The exchange of genetic material between non-sister chromatids in a pair of homologous chromosomes during meiosis.
